dch3 neuron
Drosophila melanogaster, FlyBase phenotype annotations (phenotypic class, or the anatomical structure affected)

Sensory neuron that innervates a dorsal triscolopidial chordotonal organ, located in the dorsal region of a larval thoracic segment.

Identifier: FBbt:00002010
Parent terms: is a larval intersegmental nerve sensory neuron; is a larval chordotonal neuron

Genes whose perturbation gives this phenotype (1):
- hth (homothorax): hth<Meis1-P2> (ectopic) PMID:18694568
